# rno-miR-135b-5p

Organism: Rattus norvegicus
Source: miRDB v6.0
Method: targets predicted by MirTarget, scored from 50 to 100; a score above 80 is most likely real

Predicted targets, score 80 to 90 (57):
Ints2, Garin1b, Ndrg4, Srgn, Zfp518a, Rap1gds1, Zdhhc6, Ercc6, Pde7a, Lats2, Vamp2, Sema3e, Actr1b, Camk1g, Zfp322a, Syt3, Tmem97, Slc8a1, Chsy1, Gria3, Runx2, Kcnj6, Rfk, Slc12a6, Kctd1,
Elk3, Mtss1, Ncln, Thrb, Slc5a7, Pik3r2, Trappc8, Elovl6, Usp15, Tnpo1, Slc9a9, C2cd2, Mtmr2, C19h1orf198, Pggt1b, Lzts1, Slc25a5, Grid2, P2ry6, Esrra, Mapre2, Ubox5, Igf2bp2, C1h6orf120, Man1a1,
Nags, Kcnmb1, Creb5, Pik3cd, Ccsap, Lmbrd2, Zfp385b

Predicted targets, score 90 to 100 (37):
Atg14, Cplx1, Orc5, Chd1, Smim13, Ado, Tp63, Slc12a3, Ssr1, Topors, Rnf138, Foxn3, Kcns3, Ntng1, Abce1, Tmem135, Slc6a5, Zranb2, Hps5, Dag1, Rbak, Sdcbp, Nr3c2, Cttnbp2, Shisa7,
Mob1b, Kcnd1, Nherf2, Entpd4, Arhgap11a, Kcnab3, Slc30a4, Zbtb44, Depdc1, Rgl1, Slc24a2, Bsn
